RGS3 (Homo sapiens): relations recorded in MSigDB transcription factor motif sets

RGS3 has its expression controlled by ATP12A; CEBPA; CEBPB; EBF2; ELF2; ESRRA; ETS1; ETS2; ETV7; FOXA1; FOXO4; GABPA; GABPB2; GATA6; HNF1A; JUN; LEF1; MAZ; MEF2A; MYOD1; NR3C1; OR5I1; PAX2; PAX4; PGR.
RGS3 has its expression controlled by POU2F1; SMAD4; SOX9; SRF; STAT3; STAT5B; STAT6; TAL1; TCF3; TCF4; TEAD1; TEF; TFCP2.